Organism: Drosophila melanogaster
Source: Gene Ontology annotations
Aspect: molecular function
Evidence codes: IBA biological aspect of ancestor; IDA direct assay; IEA electronic annotation; ISS sequence or structural similarity

Genes annotated directly (3):
- cl (clot): enables, IEA; ISS; IBA
- CG4511 (uncharacterized protein): enables, IDA PMID:39480878
- CG3939 (uncharacterized protein): enables, IEA; ISS; IBA

Further genes annotated to more specific terms (3):
SelT, Trxr1, Trxr2

GO term: protein-disulfide reductase [NAD(P)H] activity
Catalysis of the reaction: protein-dithiol + NAD(P)+ = protein-disulfide + NAD(P)H + H+.
Identifier: GO:0047134
Synonyms: protein disulfide reductase (NAD(P)H) activity; protein-disulfide reductase (NAD(P)) activity
Parent terms: is a protein-disulfide reductase activity; is a oxidoreductase activity, acting on a sulfur group of donors, NAD(P) as acceptor
Child terms with annotated genes: thioredoxin-disulfide reductase (NADPH) activity (4)
